Disease: Zellweger syndrome
Species: Saccharomyces cerevisiae S288C
Database: Alliance of Genome Resources disease annotations
Description: A peroxisomal biogenesis disorder that is characterized by severe neurologic dysfunction, craniofacial abnormalities, and liver dysfunction, and biochemically by the absence of peroxisome and that has material basis in autosomal recessive inheritance of a mutation in the peroxisome biogenesis factor (PEX) genes.
Identifier: DOID:905
Synonyms: cerebro hepato renal syndrome; cerebrohepatorenal syndrome; congenital iron overload; PBD, ZSS; peroxisome biogenesis disorders, Zellweger syndrome spectrum; Zellweger's syndrome
Parent terms: is a autosomal recessive disease; is a peroxisomal biogenesis disorder; is a syndrome; is a liver disease; is a kidney disease; is a Metabolic Brain Diseases, Inborn; is a Multiple Abnormalities
Child terms with annotated genes: peroxisome biogenesis disorder 1A (1); peroxisome biogenesis disorder 2A (2); peroxisome biogenesis disorder 3A (1); peroxisome biogenesis disorder 4A (1); peroxisome biogenesis disorder 5A (1); peroxisome biogenesis disorder 6A (1); peroxisome biogenesis disorder 10A (1); peroxisome biogenesis disorder 11A (1); peroxisome biogenesis disorder 12A (1); peroxisome biogenesis disorder 13A (1)
Evidence codes: IEA electronic annotation; IMP mutant phenotype; ISS sequence or structural similarity

Associated genes (5):
- PEX1 (AAA family ATPase peroxin 1): implicated, IMP PMID:40158855; ISS based on PEX1 (Hsa) PMID:40158855 | implicated via orthology, IEA based on Pex1 (Dme), Pex1 (Mmu)
- PEX11 (Pex11p): implicated via orthology, IEA based on Pex11b (Mmu)
- PEX19 (Pex19p): implicated, ISS based on PEX19 (Hsa) PMID:28281558 | implicated via orthology, IEA based on Pex19 (Dme)
- PEX3 (Pex3p): implicated via orthology, IEA based on Pex3 (Dme)
- PXA1 (ATP-binding cassette long-chain fatty acid transporter PXA1): implicated via orthology, IEA based on ABCD3 (Hsa)

Further genes annotated to more specific terms (8):
PEX10, PEX12, PEX13, PEX14, PEX2, PEX5, PEX6, PEX9
